# chromosome 22q11.2 deletion syndrome, distal

Organism: Saccharomyces cerevisiae S288C
Source: Alliance of Genome Resources disease annotations
Evidence codes: IEA electronic annotation

A chromosomal deletion syndrome that has material basis in deletion of the chromosome 22q11.2 region, distinct from DiGeorge syndrome and velocardiofacial syndrome.

Associated genes (10):
- CDC45 (DNA replication initiation factor CDC45): implicated via orthology, IEA based on evl-18 (Cel)
- CTP1 (Ctp1p): implicated via orthology, IEA based on K11H3.3 (Cel)
- HIR1 (Hir1p): implicated via orthology, IEA based on hira-1 (Cel)
- HIR2 (Hir2p): implicated via orthology, IEA based on hira-1 (Cel)
- MRX20 (Mrx20p): implicated via orthology, IEA based on K11H3.3 (Cel)
- PUT1 (proline dehydrogenase): implicated via orthology, IEA based on prdh-1 (Cel)
- SPO20 (Spo20p): implicated via orthology, IEA based on snap-29 (Cel)
- STT4 (1-phosphatidylinositol 4-kinase STT4): implicated via orthology, IEA based on pifk-1A (Cel)
- TRM2 (tRNA (uracil(54)-C(5))-methyltransferase): implicated via orthology, IEA based on trm-2A (Cel)
- YGR127W (uncharacterized protein): implicated via orthology, IEA based on hrg-9 (Cel)

Identifier: DOID:0060413
Synonyms: DiGeorge syndrome and Velocardiofacial syndrome; distal 22q11.2 microdeletion syndrome
Parent terms: is a 22q11 Deletion Syndrome
